ESR2 (Homo sapiens): relations recorded in curated interaction databases (part 2 of 3)

ESR2 interacts with HNRNPCL1 (IntAct) [PMID 21182203]; HNRNPDL (BioGRID) [PMID 29509190]; HNRNPH2 (IntAct) [PMID 21182203]; HNRNPH3 (BioGRID) [PMID 29509190]; HNRNPLL (BioGRID) [PMID 29509190]; HNRNPUL2 (BioGRID) [PMID 29509190]; HORMAD2 (BioGRID) [PMID 29509190]; HOXA1 (IntAct/BioGRID) [PMID 32296183]; HP (BioGRID) [PMID 29509190]; HP1BP3 (IntAct) [PMID 21182203]; HPS3 (BioGRID) [PMID 29509190]; HPS5 (BioGRID) [PMID 29509190]; HPS6 (BioGRID) [PMID 29509190]; HR (IntAct) [PMID 21182203]; HS2ST1 (BioGRID) [PMID 29509190]; HSD17B10 (BioGRID) [PMID 29509190]; HSD17B4 (BioGRID) [PMID 29509190]; HSD17B8 (BioGRID) [PMID 29509190]; HSDL1 (BioGRID) [PMID 29509190]; HSDL2 (BioGRID) [PMID 29509190]; HSP90AA1 (BioGRID) [PMID 20353944, 35599350]; HSP90AB3P (IntAct) [PMID 25604459]; HSP90B1 (BioGRID) [PMID 29509190]; HSPA1A (IntAct) [PMID 21182203]; HSPA1B (IntAct) [PMID 21182203].
ESR2 interacts with HSPA1L (IntAct/BioGRID) [PMID 21951318]; HSPA4 (BioGRID) [PMID 21951318]; HSPA6 (IntAct) [PMID 21182203]; HSPA8 (IntAct/BioGRID) [PMID 21182203, 21951318]; HSPD1 (IntAct/BioGRID) [PMID 21951318]; HSPG2 (IntAct) [PMID 25604459]; HSPH1 (BioGRID) [PMID 29509190]; HTATSF1 (IntAct/BioGRID) [PMID 21182203, 29509190]; HUWE1 (BioGRID) [PMID 29509190]; HYCC2 (BioGRID) [PMID 29509190]; HYOU1 (IntAct) [PMID 25604459]; IARS1 (BioGRID) [PMID 29509190]; IBTK (BioGRID) [PMID 29509190]; IDE (BioGRID) [PMID 29509190]; IDH3A (BioGRID) [PMID 29509190]; IFI6 (BioGRID) [PMID 29509190]; IFITM3 (BioGRID) [PMID 29509190]; IGF2R (BioGRID) [PMID 29509190]; IGHM (BioGRID) [PMID 29509190]; IGHMBP2 (BioGRID) [PMID 29509190]; IK (BioGRID) [PMID 29509190]; IKZF5 (IntAct) [PMID 25604459]; IL13RA2 (IntAct/BioGRID) [PMID 25640309]; IL17F (IntAct) [PMID 33179750]; IL24 (IntAct/BioGRID) [PMID 25640309].
ESR2 interacts with IMMT (BioGRID) [PMID 29509190]; IMP3 (BioGRID) [PMID 29509190]; IMP4 (BioGRID) [PMID 29509190]; INF2 (BioGRID) [PMID 29509190]; INO80 (BioGRID) [PMID 29509190]; INO80C (BioGRID) [PMID 29509190]; INO80D (BioGRID) [PMID 29509190]; INPPL1 (BioGRID) [PMID 29509190]; INTS10 (BioGRID) [PMID 29509190]; INTS11 (BioGRID) [PMID 29509190]; INTS12 (BioGRID) [PMID 29509190]; INTS13 (BioGRID) [PMID 29509190]; INTS14 (BioGRID) [PMID 29509190]; INTS15 (BioGRID) [PMID 29509190]; INTS2 (BioGRID) [PMID 29509190]; INTS3 (BioGRID) [PMID 29509190]; INTS4 (BioGRID) [PMID 29509190]; INTS5 (BioGRID) [PMID 29509190]; INTS6 (BioGRID) [PMID 29509190]; INTS7 (BioGRID) [PMID 29509190]; INTS8 (BioGRID) [PMID 29509190]; INTS9 (BioGRID) [PMID 29509190]; IPO4 (BioGRID) [PMID 29509190]; IPO7 (BioGRID) [PMID 29509190]; IQGAP3 (BioGRID) [PMID 29509190].
ESR2 interacts with IRF2BP1 (BioGRID) [PMID 29509190]; IRF2BPL (BioGRID) [PMID 29509190]; IRS1 (BioGRID) [PMID 29509190]; ISG20L2 (BioGRID) [PMID 29509190]; IST1 (BioGRID) [PMID 29509190]; ITIH2 (BioGRID) [PMID 29509190]; ITIH5 (IntAct/BioGRID) [PMID 25640309]; ITM2B (BioGRID) [PMID 29509190]; ITPKB (BioGRID) [PMID 29509190]; ITPR2 (BioGRID) [PMID 29509190]; ITPR3 (BioGRID) [PMID 29509190]; ITPRID2 (BioGRID) [PMID 29509190]; ITSN2 (BioGRID) [PMID 29509190]; JMJD1C (BioGRID) [PMID 11500849]; JPH1 (BioGRID) [PMID 29509190]; KANK2 (IntAct/BioGRID) [PMID 21182203, 29509190]; KANSL3 (BioGRID) [PMID 29509190]; KARS1 (BioGRID) [PMID 29509190]; KASH5 (BioGRID) [PMID 29509190]; KAT2A (BioGRID) [PMID 29509190]; KAT5 (BioGRID) [PMID 11591700]; KAT6B (BioGRID) [PMID 29509190]; KAT8 (BioGRID) [PMID 29509190]; KATNAL2 (IntAct) [PMID 21182203]; KCTD3 (BioGRID) [PMID 29509190].
ESR2 interacts with KDELR1 (BioGRID) [PMID 29509190]; KDM1A (BioGRID) [PMID 29509190]; KDM1B (BioGRID) [PMID 29509190]; KDM2A (BioGRID) [PMID 29509190]; KDM2B (BioGRID) [PMID 29509190]; KDM3B (BioGRID) [PMID 29509190]; KDM4B (BioGRID) [PMID 29509190]; KDM5A (BioGRID) [PMID 29509190]; KDM6A (BioGRID) [PMID 29509190]; KEAP1 (BioGRID) [PMID 29509190]; KHDRBS1 (IntAct) [PMID 21182203]; KHSRP (BioGRID) [PMID 29509190]; KIAA1217 (BioGRID) [PMID 29509190]; KIAA1671 (BioGRID) [PMID 29509190]; KIAA2013 (BioGRID) [PMID 29509190]; KIF14 (BioGRID) [PMID 29509190]; KIF20A (BioGRID) [PMID 29509190]; KIF20B (BioGRID) [PMID 29509190]; KIF22 (BioGRID) [PMID 29509190]; KIF23 (BioGRID) [PMID 29509190]; KIF2A (BioGRID) [PMID 29509190]; KIF2C (BioGRID) [PMID 29509190]; KIF4A (BioGRID) [PMID 29509190]; KIF5A (IntAct) [PMID 25604459]; KIF5B (BioGRID) [PMID 29509190].
ESR2 interacts with KIFC3 (BioGRID) [PMID 29509190]; KLF5 (BioGRID) [PMID 21487105]; KLHL12 (BioGRID) [PMID 29509190]; KLHL41 (IntAct) [PMID 25604459]; KLK9 (IntAct/BioGRID) [PMID 25640309]; KMT2A (BioGRID) [PMID 29509190]; KMT2B (BioGRID) [PMID 29509190]; KMT2C (BioGRID) [PMID 29509190]; KMT2D (BioGRID) [PMID 29509190]; KPNA1 (BioGRID) [PMID 29509190]; KPNA3 (IntAct/BioGRID) [PMID 32296183]; KPNB1 (BioGRID) [PMID 29509190]; KPRP (IntAct/BioGRID) [PMID 32296183]; KRI1 (IntAct) [PMID 21182203]; KRR1 (BioGRID) [PMID 29509190]; KRT15 (IntAct) [PMID 25604459]; KRT24 (IntAct) [PMID 25604459]; KRT31 (IntAct) [PMID 25604459]; KRT33B (IntAct) [PMID 25604459]; KRT34 (IntAct) [PMID 25604459]; KRT36 (IntAct) [PMID 25604459]; KRT37 (IntAct) [PMID 25604459]; KRT4 (IntAct) [PMID 25604459]; KRT72 (IntAct) [PMID 25604459]; KRT75 (IntAct) [PMID 25604459].
ESR2 interacts with KRT78 (IntAct) [PMID 25604459]; KRT85 (IntAct) [PMID 25604459]; KRT86 (IntAct) [PMID 25604459]; KRTAP3-1 (IntAct) [PMID 25604459]; KRTAP3-2 (IntAct) [PMID 25604459]; KRTAP6-2 (IntAct/BioGRID) [PMID 32296183]; L2HGDH (BioGRID) [PMID 29509190]; LACRT (BioGRID) [PMID 29509190]; LACTB (IntAct/BioGRID) [PMID 21182203, 29509190]; LAD1 (IntAct/BioGRID) [PMID 21182203, 29509190]; LAMA5 (BioGRID) [PMID 29509190]; LAMB1 (IntAct) [PMID 21182203]; LAMB2 (BioGRID) [PMID 29509190]; LAMC1 (BioGRID) [PMID 29509190]; LAMTOR1 (BioGRID) [PMID 29509190]; LAMTOR2 (BioGRID) [PMID 29509190]; LAMTOR4 (BioGRID) [PMID 29509190]; LAP3 (BioGRID) [PMID 29509190]; LARP1 (IntAct) [PMID 21182203]; LARP4B (BioGRID) [PMID 29509190]; LARP7 (BioGRID) [PMID 29509190]; LARS1 (IntAct) [PMID 25604459]; LAS1L (IntAct) [PMID 21182203]; LCK (HPRD) [PMID 12415108]; LCN1 (BioGRID) [PMID 29509190].
ESR2 interacts with LCN2 (BioGRID) [PMID 29509190]; LCT (BioGRID) [PMID 29509190]; LDHA (BioGRID) [PMID 29509190]; LEMD3 (BioGRID) [PMID 29509190]; LENG8 (BioGRID) [PMID 29509190]; LGALS1 (BioGRID) [PMID 29509190]; LGALS3 (BioGRID) [PMID 29509190]; LGALS8 (BioGRID) [PMID 29509190]; LIG3 (BioGRID) [PMID 29509190]; LIMA1 (IntAct) [PMID 21182203]; LIMD1 (BioGRID) [PMID 29509190]; LIN7C (BioGRID) [PMID 29509190]; LLGL1 (BioGRID) [PMID 29509190]; LLGL2 (BioGRID) [PMID 29509190]; LLPH (BioGRID) [PMID 29509190]; LMAN1L (BioGRID) [PMID 29509190]; LMAN2 (BioGRID) [PMID 29509190]; LMNB1 (BioGRID) [PMID 29509190]; LMNB2 (BioGRID) [PMID 29509190]; LMTK2 (BioGRID) [PMID 29509190]; LMX1B (BioGRID) [PMID 29509190]; LONP1 (IntAct/BioGRID) [PMID 21182203, 29509190]; LONP2 (BioGRID) [PMID 29509190]; LORICRIN (BioGRID) [PMID 29509190]; LPCAT1 (BioGRID) [PMID 29509190].
ESR2 interacts with LPCAT4 (BioGRID) [PMID 29509190]; LPP (BioGRID) [PMID 29509190]; LRATD2 (IntAct/BioGRID) [PMID 25640309, 29509190]; LRCH1 (BioGRID) [PMID 29509190]; LRCH3 (BioGRID) [PMID 29509190]; LRCH4 (BioGRID) [PMID 29509190]; LRPPRC (BioGRID) [PMID 29509190]; LRRC1 (IntAct) [PMID 21182203]; LRRC15 (BioGRID) [PMID 29509190]; LRRC31 (BioGRID) [PMID 29509190]; LRRC41 (BioGRID) [PMID 29509190]; LRRC4C (BioGRID) [PMID 29509190]; LRRC59 (IntAct/BioGRID) [PMID 21182203, 29509190]; LRRC8E (IntAct) [PMID 25604459]; LRRFIP1 (BioGRID) [PMID 29509190]; LRWD1 (BioGRID) [PMID 29509190]; LSG1 (BioGRID) [PMID 29509190]; LSM11 (BioGRID) [PMID 29509190]; LSM12 (BioGRID) [PMID 29509190]; LSM14A (BioGRID) [PMID 29509190]; LSM14B (BioGRID) [PMID 29509190]; LSM2 (BioGRID) [PMID 29509190]; LSM3 (BioGRID) [PMID 29509190]; LSM4 (BioGRID) [PMID 29509190]; LSR (BioGRID) [PMID 29509190].
ESR2 interacts with LTN1 (BioGRID) [PMID 29509190]; LUC7L (BioGRID) [PMID 29509190]; LUC7L2 (BioGRID) [PMID 29509190]; LUZP1 (BioGRID) [PMID 29509190]; LYAR (IntAct/BioGRID) [PMID 21182203, 29509190]; LYPD3 (BioGRID) [PMID 29509190]; LYZ (IntAct) [PMID 25604459]; LZTS2 (BioGRID) [PMID 29509190]; LZTS3 (IntAct) [PMID 25604459]; MACF1 (BioGRID) [PMID 29509190]; MACROH2A1 (BioGRID) [PMID 29509190]; MAD1L1 (BioGRID) [PMID 29509190]; MAD2L1 (BIND/BioGRID/HPRD) [PMID 10706629]; MADD (BioGRID) [PMID 29509190]; MAGED1 (BioGRID) [PMID 29509190]; MAGED2 (BioGRID) [PMID 29509190]; MAGOH (BioGRID) [PMID 29509190]; MAGOHB (BioGRID) [PMID 29509190]; MAGT1 (BioGRID) [PMID 29509190]; MAIP1 (BioGRID) [PMID 29509190]; MAL2 (BioGRID) [PMID 29509190]; MAN1A2 (BioGRID) [PMID 29509190]; MAN1B1 (BioGRID) [PMID 29509190]; MAN2A1 (BioGRID) [PMID 29509190]; MAP1LC3A (BioGRID) [PMID 36223738].
ESR2 interacts with MAP3K11 (BioGRID) [PMID 29509190]; MAP3K20 (BioGRID) [PMID 29509190]; MAP3K7 (BioGRID) [PMID 29509190]; MAPK1 (BioGRID) [PMID 11358671]; MAPK11 (HPRD) [PMID 11579095]; MAPK3 (BioGRID) [PMID 29509190]; MAPK4 (BioGRID) [PMID 29509190]; MAPKAP1 (BioGRID) [PMID 29509190]; MAPKAPK2 (BioGRID) [PMID 29509190]; MARCKSL1 (BioGRID) [PMID 29509190]; MARK2 (BioGRID) [PMID 29509190]; MARK3 (BioGRID) [PMID 29509190]; MARS1 (BioGRID) [PMID 29509190]; MAVS (BioGRID) [PMID 29509190]; MBD4 (BioGRID) [PMID 29509190]; MBNL1 (BioGRID) [PMID 29509190]; MBOAT7 (BioGRID) [PMID 29509190]; MBTD1 (BioGRID) [PMID 29509190]; MCCC2 (BioGRID) [PMID 29509190]; MCM2 (IntAct/BioGRID) [PMID 25604459, 29509190]; MCM3 (BioGRID) [PMID 29509190]; MCM5 (BioGRID) [PMID 29509190]; MCMDC2 (BioGRID) [PMID 29509190]; MCRS1 (BioGRID) [PMID 29509190]; MDC1 (BioGRID) [PMID 29509190].
ESR2 interacts with MDFI (IntAct) [PMID 25910212]; MDK (BioGRID) [PMID 29509190]; MDM2 (BioGRID) [PMID 22349818]; MDN1 (BioGRID) [PMID 29509190]; MED1 (IntAct/BioGRID/HPRD) [PMID 10770935, 11500849, 11867769, 21182203]; MED10 (BioGRID) [PMID 11867769]; MED12 (IntAct/BioGRID) [PMID 11867769, 21182203]; MED13 (IntAct/BioGRID) [PMID 21182203, 29509190]; MED13L (BioGRID) [PMID 29509190]; MED14 (IntAct/BioGRID) [PMID 11867769, 21182203, 29509190]; MED15 (BioGRID) [PMID 29509190]; MED16 (IntAct/BioGRID) [PMID 11867769, 21182203, 29509190]; MED17 (IntAct/BioGRID) [PMID 11867769, 21182203, 29509190]; MED18 (BioGRID) [PMID 29509190]; MED20 (BioGRID) [PMID 11867769, 29509190]; MED21 (BioGRID) [PMID 11867769]; MED23 (IntAct/BioGRID) [PMID 11867769, 21182203, 29509190]; MED24 (IntAct/BioGRID) [PMID 11867769, 21182203, 29509190]; MED25 (BioGRID) [PMID 29509190]; MED27 (IntAct) [PMID 21182203]; MED4 (IntAct/BioGRID) [PMID 21182203, 29509190]; MED6 (BioGRID) [PMID 11867769, 29509190]; MED7 (BioGRID) [PMID 11867769]; MEN1 (BioGRID) [PMID 29509190]; MEOX2 (BioGRID) [PMID 24722188].
ESR2 interacts with MEX3C (BioGRID) [PMID 29509190]; MFAP1 (BioGRID) [PMID 29509190]; MFN1 (BioGRID) [PMID 29509190]; MFSD10 (BioGRID) [PMID 29509190]; MGA (BioGRID) [PMID 29509190]; MGMT (BioGRID) [PMID 29509190]; MGST1 (BioGRID) [PMID 29509190]; MIA2 (BioGRID) [PMID 29509190]; MIA3 (IntAct/BioGRID) [PMID 25604459, 29509190]; MIB1 (BioGRID) [PMID 29509190]; MICAL3 (BioGRID) [PMID 29509190]; MICU1 (BioGRID) [PMID 29509190]; MICU2 (BioGRID) [PMID 29509190]; MID1 (BioGRID) [PMID 29509190]; MIDEAS (IntAct) [PMID 21182203]; MIF (BioGRID) [PMID 29509190]; MINK1 (BioGRID) [PMID 29509190]; MIOS (BioGRID) [PMID 29509190]; MISP3 (BioGRID) [PMID 29509190]; MKI67 (IntAct) [PMID 21182203]; MKNK2 (BioGRID/HPRD) [PMID 11013076]; MKRN1 (BioGRID) [PMID 29509190]; MLEC (BioGRID) [PMID 29509190]; MLF2 (BioGRID) [PMID 29509190]; MLLT1 (IntAct/BioGRID) [PMID 21182203, 29509190].
ESR2 interacts with MLPH (BioGRID) [PMID 29509190]; MLXIPL (BioGRID) [PMID 29509190]; MME (BioGRID) [PMID 29509190]; MMGT1 (BioGRID) [PMID 29509190]; MMS19 (BioGRID/HPRD) [PMID 11279242]; MOB4 (BioGRID) [PMID 29509190]; MOGS (BioGRID) [PMID 29509190]; MON2 (BioGRID) [PMID 29509190]; MORC2 (BioGRID) [PMID 29509190]; MOV10 (BioGRID) [PMID 29509190]; MPG (BioGRID) [PMID 29509190]; MPHOSPH10 (BioGRID) [PMID 29509190]; MPHOSPH8 (BioGRID) [PMID 29509190]; MPO (BioGRID) [PMID 29509190]; MPRIP (BioGRID) [PMID 29509190]; MRC2 (IntAct/BioGRID) [PMID 25640309]; MRE11 (BioGRID) [PMID 29509190]; MRGBP (BioGRID) [PMID 29509190]; MRM1 (BioGRID) [PMID 29509190]; MRM3 (BioGRID) [PMID 29509190]; MROH1 (BioGRID) [PMID 29509190]; MRPL10 (BioGRID) [PMID 29509190]; MRPL11 (BioGRID) [PMID 29509190]; MRPL13 (BioGRID) [PMID 29509190]; MRPL14 (BioGRID) [PMID 29509190].
ESR2 interacts with MRPL15 (BioGRID) [PMID 29509190]; MRPL19 (BioGRID) [PMID 29509190]; MRPL2 (BioGRID) [PMID 29509190]; MRPL22 (BioGRID) [PMID 29509190]; MRPL23 (BioGRID) [PMID 29509190]; MRPL38 (IntAct/BioGRID) [PMID 25604459, 29509190]; MRPL4 (BioGRID) [PMID 29509190]; MRPL41 (BioGRID) [PMID 29509190]; MRPL44 (IntAct) [PMID 21182203]; MRPL45 (IntAct) [PMID 21182203]; MRPS11 (BioGRID) [PMID 29509190]; MRPS15 (IntAct/BioGRID) [PMID 21182203]; MRPS17 (BioGRID) [PMID 29509190]; MRPS2 (IntAct/BioGRID) [PMID 21182203, 29509190]; MRPS21 (IntAct) [PMID 21182203]; MRPS22 (IntAct/BioGRID) [PMID 21182203, 29509190]; MRPS23 (BioGRID) [PMID 29509190]; MRPS25 (BioGRID) [PMID 29509190]; MRPS27 (IntAct/BioGRID) [PMID 21182203, 29509190]; MRPS31 (IntAct/BioGRID) [PMID 21182203]; MRPS34 (BioGRID) [PMID 29509190]; MRPS5 (IntAct) [PMID 21182203]; MRPS9 (IntAct/BioGRID) [PMID 21182203, 25604459, 29509190]; MRTFB (BioGRID) [PMID 29509190]; MRTO4 (BioGRID) [PMID 29509190].
ESR2 interacts with MSH2 (BioGRID) [PMID 15886699, 29509190]; MSL1 (BioGRID) [PMID 29509190]; MSL2 (BioGRID) [PMID 29509190]; MSL3 (BioGRID) [PMID 29509190]; MSL3B (BioGRID) [PMID 29509190]; MT-ATP6 (BioGRID) [PMID 29509190]; MT-CO2 (BioGRID) [PMID 29509190]; MT-ND3 (BioGRID) [PMID 29509190]; MTA1 (BioGRID) [PMID 29509190]; MTA2 (IntAct/BioGRID) [PMID 21182203, 29509190]; MTA3 (BioGRID) [PMID 29509190]; MTCH2 (BioGRID) [PMID 29509190]; MTCL2 (BioGRID) [PMID 29509190]; MTERF3 (BioGRID) [PMID 29509190]; MTERF4 (BioGRID) [PMID 29509190]; MTF1 (BioGRID) [PMID 29509190]; MTFR1 (BioGRID) [PMID 29509190]; MTFR1L (BioGRID) [PMID 29509190]; MTHFD1 (BioGRID) [PMID 29509190]; MTPAP (BioGRID) [PMID 29509190]; MTSS2 (BioGRID) [PMID 29509190]; MTX1 (BioGRID) [PMID 29509190]; MTX2 (BioGRID) [PMID 29509190]; MUC1 (BioGRID) [PMID 29509190]; MUC5B (BioGRID) [PMID 29509190].
ESR2 interacts with MUCL1 (BioGRID) [PMID 29509190]; MX1 (BioGRID) [PMID 29509190]; MYADM (BioGRID) [PMID 29509190]; MYBBP1A (IntAct) [PMID 21182203]; MYCBP2 (BioGRID) [PMID 29509190]; MYEF2 (BioGRID) [PMID 29509190]; MYH13 (IntAct) [PMID 21182203]; MYH14 (IntAct) [PMID 21182203]; MYH4 (IntAct) [PMID 21182203]; MYH7 (IntAct) [PMID 21182203]; MYH7B (IntAct) [PMID 21182203]; MYH9 (IntAct/BioGRID) [PMID 21951318, 25604459]; MYL12A (IntAct/BioGRID) [PMID 21951318]; MYL12B (BioGRID) [PMID 29509190]; MYL6 (IntAct/BioGRID) [PMID 21182203, 29509190]; MYLK2 (IntAct/BioGRID) [PMID 21182203, 25604459]; MYO16 (IntAct) [PMID 25604459]; MYO18A (BioGRID) [PMID 29509190]; MYO19 (BioGRID) [PMID 29509190]; MYO1C (IntAct) [PMID 21182203]; MYO1D (IntAct/BioGRID) [PMID 21182203, 29509190]; MYO1E (BioGRID) [PMID 29509190]; MYO3B (IntAct) [PMID 21182203]; MYO5A (BioGRID) [PMID 29509190]; MYO5B (BioGRID) [PMID 29509190].
ESR2 interacts with MYO6 (IntAct/BioGRID) [PMID 21951318]; MYO9B (BioGRID) [PMID 29509190]; MYOD1 (BioGRID) [PMID 18765668]; NAB1 (BioGRID) [PMID 29509190]; NABP2 (BioGRID) [PMID 29509190]; NACA (BioGRID) [PMID 29509190]; NAP1L1 (BioGRID) [PMID 29509190]; NAT10 (IntAct) [PMID 21182203]; NBAS (BioGRID) [PMID 29509190]; NBN (BioGRID) [PMID 29509190]; NBPF20 (BioGRID) [PMID 29509190]; NBPF8 (IntAct) [PMID 21182203]; NCAM2 (BioGRID) [PMID 29509190]; NCAPD3 (BioGRID) [PMID 29509190]; NCAPG (BioGRID) [PMID 29509190]; NCBP1 (IntAct/BioGRID) [PMID 21182203, 29509190]; NCBP2 (BioGRID) [PMID 29509190]; NCBP3 (BioGRID) [PMID 29509190]; NCCRP1 (BioGRID) [PMID 29509190]; NCKAP1 (BioGRID) [PMID 29509190]; NCKIPSD (BioGRID) [PMID 29509190]; NCL (IntAct/BioGRID) [PMID 21951318]; NCLN (BioGRID) [PMID 29509190]; NCOA1 (BIND/IntAct/BioGRID/HPRD) [PMID 10731636, 10809226, 11014206, 11376110, 11500849, 12554772 and 4 more]; NCOA2 (BioGRID) [PMID 11014206, 11376110, 11500849, 12554772, 12630920].
ESR2 interacts with NCOA3 (IntAct/BioGRID/HPRD) [PMID 9765300, 10681591, 11376110, 11389589, 11500849, 12554772 and 2 more]; NCOA6 (BIND/BioGRID/HPRD) [PMID 11158331, 11773444, 15604093]; NCOA7 (HPRD) [PMID 11971969]; NCOR1 (BioGRID/HPRD) [PMID 12904255, 29509190]; NCOR2 (IntAct/BioGRID/HPRD) [PMID 12904255, 14715875, 29509190]; NDE1 (BioGRID) [PMID 29509190]; NDST3 (BioGRID) [PMID 29509190]; NDUFA10 (BioGRID) [PMID 29509190]; NDUFA12 (BioGRID) [PMID 29509190]; NDUFA5 (BioGRID) [PMID 29509190]; NDUFAF3 (BioGRID) [PMID 29509190]; NDUFB4 (BioGRID) [PMID 29509190]; NDUFS2 (BioGRID) [PMID 29509190]; NDUFS3 (BioGRID) [PMID 29509190]; NDUFS7 (BioGRID) [PMID 29509190]; NDUFS8 (BioGRID) [PMID 29509190]; NDUFV1 (BioGRID) [PMID 29509190]; NEBL (IntAct/BioGRID) [PMID 21182203, 29509190]; NEDD1 (BioGRID) [PMID 29509190]; NEFH (IntAct) [PMID 21182203]; NELFA (BioGRID) [PMID 29509190]; NELFB (BioGRID) [PMID 29509190]; NELFCD (BioGRID) [PMID 29509190]; NEPRO (BioGRID) [PMID 29509190]; NEURL4 (BioGRID) [PMID 29509190].
ESR2 interacts with NF1 (BioGRID) [PMID 29509190]; NF2 (BioGRID) [PMID 29509190]; NFATC3 (BioGRID) [PMID 29509190]; NFIB (BioGRID) [PMID 29509190]; NFIC (BioGRID) [PMID 29509190]; NFIX (BioGRID) [PMID 29509190]; NFKB2 (IntAct/BioGRID) [PMID 25604459, 29509190]; NFKBIB (BioGRID) [PMID 11500849]; NFKBID (IntAct/BioGRID) [PMID 32296183]; NFRKB (BioGRID) [PMID 29509190]; NFX1 (BioGRID) [PMID 29509190]; NFXL1 (BioGRID) [PMID 29509190]; NFYC (BioGRID) [PMID 29509190]; NGDN (BioGRID) [PMID 29509190]; NHP2 (BioGRID) [PMID 29509190]; NIFK (BioGRID) [PMID 29509190]; NINJ1 (BioGRID) [PMID 29509190]; NIP7 (BioGRID) [PMID 29509190]; NIPBL (BioGRID) [PMID 29509190]; NIPSNAP1 (BioGRID) [PMID 29509190]; NIPSNAP2 (BioGRID) [PMID 29509190]; NISCH (BioGRID) [PMID 29509190]; NKAP (BioGRID) [PMID 29509190]; NKRF (IntAct) [PMID 21182203]; NKX2-3 (BioGRID) [PMID 29509190].
ESR2 interacts with NLE1 (BioGRID) [PMID 29509190]; NLRP6 (BioGRID) [PMID 36223738]; NLRX1 (BioGRID) [PMID 29509190]; NME2 (BioGRID) [PMID 29509190]; NME3 (BioGRID) [PMID 29509190]; NME4 (BioGRID) [PMID 29509190]; NMNAT1 (BioGRID) [PMID 29509190]; NOC2L (BioGRID) [PMID 29509190]; NOC3L (BioGRID) [PMID 29509190]; NOC4L (BioGRID) [PMID 29509190]; NOL10 (BioGRID) [PMID 29509190]; NOL11 (BioGRID) [PMID 29509190]; NOL8 (BioGRID) [PMID 29509190]; NOL9 (BioGRID) [PMID 29509190]; NOLC1 (IntAct/BioGRID) [PMID 21182203, 29509190]; NOMO1 (BioGRID) [PMID 29509190]; NOMO2 (BioGRID) [PMID 29509190]; NOP10 (BioGRID) [PMID 29509190]; NOP14 (BioGRID) [PMID 29509190]; NOP53 (BioGRID) [PMID 29509190]; NOP56 (IntAct) [PMID 21182203]; NOP58 (BioGRID) [PMID 29509190]; NOP9 (BioGRID) [PMID 29509190]; NOS1AP (BioGRID) [PMID 29509190]; NOTCH2 (BioGRID) [PMID 29509190].
ESR2 interacts with NOTCH2NLA (IntAct/BioGRID) [PMID 24722188]; NOTCH3 (BioGRID) [PMID 29509190]; NPEPL1 (BioGRID) [PMID 29509190]; NPEPPS (BioGRID) [PMID 29509190]; NPM1 (IntAct/BioGRID) [PMID 21951318]; NPNT (BioGRID) [PMID 29509190]; NR0B1 (HPRD) [PMID 11053406]; NR0B2 (HPRD) [PMID 10648597]; NR2F2 (BioGRID) [PMID 29509190]; NR2F6 (BioGRID) [PMID 29509190]; NRAS (BioGRID) [PMID 29509190]; NRDE2 (BioGRID) [PMID 29509190]; NRIP1 (BIND/IntAct/BioGRID/HPRD) [PMID 11500849, 15604093, 21182203]; NRP1 (BioGRID) [PMID 29509190]; NSA2 (BioGRID) [PMID 29509190]; NSD1 (BioGRID) [PMID 29509190]; NSD2 (BioGRID) [PMID 29509190]; NSD3 (BioGRID) [PMID 29509190]; NSF (BioGRID) [PMID 29509190]; NSMCE1 (BioGRID) [PMID 29509190]; NSUN4 (BioGRID) [PMID 29509190]; NSUN5 (BioGRID) [PMID 29509190]; NT5DC2 (BioGRID) [PMID 29509190]; NT5E (BioGRID) [PMID 29509190]; NTPCR (BioGRID) [PMID 29509190].
ESR2 interacts with NUDT16L1 (BioGRID) [PMID 29509190]; NUDT2 (IntAct) [PMID 25604459]; NUDT21 (BioGRID) [PMID 29509190]; NUFIP1 (BioGRID) [PMID 29509190]; NUFIP2 (BioGRID) [PMID 29509190]; NUMB (BioGRID) [PMID 29509190]; NUP133 (BioGRID) [PMID 29509190]; NUP153 (BioGRID) [PMID 29509190]; NUP160 (BioGRID) [PMID 29509190]; NUP205 (IntAct/BioGRID) [PMID 21182203, 25604459, 29509190]; NUP210 (BioGRID) [PMID 29509190]; NUP214 (BioGRID) [PMID 29509190]; NUP35 (BioGRID) [PMID 29509190]; NUP62 (BioGRID) [PMID 29509190]; NUP85 (BioGRID) [PMID 29509190]; NUP88 (BioGRID) [PMID 29509190]; NUP93 (BioGRID) [PMID 29509190]; NUP98 (BioGRID) [PMID 29509190]; NVL (BioGRID) [PMID 29509190]; NXF1 (BioGRID) [PMID 29509190]; OAS3 (BioGRID) [PMID 29509190]; OASL (BioGRID) [PMID 29509190]; OBSCN (IntAct) [PMID 25604459]; OCIAD2 (BioGRID) [PMID 29509190]; OCLN (BioGRID) [PMID 29509190].
ESR2 interacts with OCRL (IntAct) [PMID 25604459]; ODC1 (BioGRID) [PMID 33037185]; OGDH (IntAct/BioGRID) [PMID 25604459, 29509190]; OGT (BioGRID) [PMID 29509190]; OPA1 (BioGRID) [PMID 29509190]; OPA3 (BioGRID) [PMID 29509190]; OR4K3 (IntAct) [PMID 25604459]; OR4L1 (BioGRID) [PMID 29509190]; OR5AC2 (BioGRID) [PMID 29509190]; ORC1 (BioGRID) [PMID 29509190]; ORC2 (BioGRID) [PMID 29509190]; ORC3 (BioGRID) [PMID 29509190]; ORC5 (BioGRID) [PMID 29509190]; ORMDL2 (BioGRID) [PMID 29509190]; OSBPL5 (BioGRID) [PMID 29509190]; OSBPL8 (BioGRID) [PMID 29509190]; OSTC (BioGRID) [PMID 29509190]; OTUD4 (BioGRID) [PMID 29509190]; OXA1L (BioGRID) [PMID 29509190]; OXSR1 (BioGRID) [PMID 29509190]; OXT (HPRD) [PMID 9501254]; P4HB (IntAct/BioGRID) [PMID 25604459, 29509190]; PA2G4 (BioGRID) [PMID 29509190]; PABPC1L (IntAct) [PMID 21182203]; PABPC3 (IntAct) [PMID 21182203, 25604459].
ESR2 interacts with PABPC4 (BioGRID) [PMID 29509190]; PABPC5 (IntAct/BioGRID) [PMID 21182203]; PACS1 (BioGRID) [PMID 29509190]; PACSIN3 (BioGRID) [PMID 29509190]; PAF1 (BioGRID) [PMID 29509190]; PAK1IP1 (BioGRID) [PMID 29509190]; PALM (BioGRID) [PMID 29509190]; PALM3 (BioGRID) [PMID 29509190]; PALS1 (BioGRID) [PMID 29509190]; PARD3 (BioGRID) [PMID 29509190]; PARD6B (BioGRID) [PMID 29509190]; PARP2 (BioGRID) [PMID 29509190]; PARP9 (BioGRID) [PMID 29509190]; PATJ (BioGRID) [PMID 29509190]; PATL1 (BioGRID) [PMID 29509190]; PATZ1 (BioGRID) [PMID 29509190]; PAX5 (BioGRID) [PMID 29509190]; PAXBP1 (BioGRID) [PMID 29509190]; PAXIP1 (BioGRID) [PMID 29509190]; PBDC1 (BioGRID) [PMID 29509190]; PBRM1 (IntAct/BioGRID) [PMID 21182203, 29509190]; PBX1 (BioGRID) [PMID 29509190]; PBXIP1 (BioGRID) [PMID 29509190]; PC (BioGRID) [PMID 29509190]; PCBP1 (IntAct) [PMID 25604459].
ESR2 interacts with PCBP3 (IntAct/BioGRID) [PMID 25604459, 29509190]; PCCB (BioGRID) [PMID 29509190]; PCDHA6 (BioGRID) [PMID 29509190]; PCF11 (BioGRID) [PMID 29509190]; PCGF3 (BioGRID) [PMID 29509190]; PCID2 (BioGRID) [PMID 29509190]; PCLO (BioGRID) [PMID 29509190]; PCM1 (BioGRID) [PMID 29509190]; PCMT1 (BioGRID) [PMID 29509190]; PCYOX1L (BioGRID) [PMID 29509190]; PDCD11 (BioGRID) [PMID 29509190]; PDCD6 (BioGRID) [PMID 29509190]; PDF (BioGRID) [PMID 29509190]; PDHA1 (BioGRID) [PMID 29509190]; PDHB (BioGRID) [PMID 29509190]; PDIA6 (IntAct) [PMID 25604459]; PDK3 (BioGRID) [PMID 29509190]; PDLIM2 (BioGRID) [PMID 29509190]; PDLIM5 (BioGRID) [PMID 29509190]; PDLIM7 (BioGRID) [PMID 29509190]; PDS5A (BioGRID) [PMID 29509190]; PDXK (BioGRID) [PMID 29509190]; PDZD11 (BioGRID) [PMID 29509190]; PEAK1 (BioGRID) [PMID 29509190]; PELP1 (IntAct) [PMID 21182203].
ESR2 interacts with PES1 (IntAct/BioGRID) [PMID 21182203, 29509190]; PEX13 (BioGRID) [PMID 29509190]; PFKL (BioGRID) [PMID 29509190]; PFKP (BioGRID) [PMID 29509190]; PFN1 (BioGRID) [PMID 29509190]; PFN2 (BioGRID) [PMID 29509190]; PGK1 (BioGRID) [PMID 29509190]; PGRMC2 (BioGRID) [PMID 29509190]; PHB1 (BioGRID) [PMID 29509190, 35599350]; PHB2 (BioGRID) [PMID 29509190, 36223738]; PHC3 (BioGRID) [PMID 29509190]; PHF12 (BioGRID) [PMID 29509190]; PHF14 (BioGRID) [PMID 29509190]; PHF2 (BioGRID) [PMID 29509190]; PHF3 (BioGRID) [PMID 29509190]; PHF6 (BioGRID) [PMID 29509190]; PHF8 (BioGRID) [PMID 29509190]; PHRF1 (BioGRID) [PMID 29509190]; PI4KA (IntAct/BioGRID) [PMID 25604459, 29509190]; PIAS1 (DIP/HPRD) [PMID 11117529]; PIAS2 (BioGRID) [PMID 11117529]; PIAS3 (DIP/BioGRID/HPRD) [PMID 11117529, 29509190]; PIEZO1 (BioGRID) [PMID 29509190]; PIGK (BioGRID) [PMID 29509190]; PIGS (BioGRID) [PMID 29509190].
ESR2 interacts with PIGU (BioGRID) [PMID 29509190]; PIK3C2A (BioGRID) [PMID 29509190]; PIK3C2B (BioGRID) [PMID 29509190]; PIK3R4 (IntAct/BioGRID) [PMID 21182203, 29509190]; PIP (IntAct) [PMID 21182203]; PIPSL (BioGRID) [PMID 29509190]; PISD (BioGRID) [PMID 29509190]; PKHD1 (BioGRID) [PMID 29509190]; PKNOX1 (BioGRID) [PMID 29509190]; PKP3 (IntAct) [PMID 21182203]; PKP4 (BioGRID) [PMID 29509190]; PLCD3 (BioGRID) [PMID 29509190]; PLD3 (BioGRID) [PMID 29509190]; PLEC (IntAct/BioGRID) [PMID 21951318, 25604459]; PLEKHA5 (BioGRID) [PMID 29509190]; PLEKHA6 (BioGRID) [PMID 29509190]; PLEKHA7 (BioGRID) [PMID 29509190]; PLEKHG3 (BioGRID) [PMID 29509190]; PLRG1 (BioGRID) [PMID 29509190]; PLS1 (BioGRID) [PMID 29509190]; PLSCR1 (IntAct/BioGRID) [PMID 24722188, 25416956, 25910212]; PML (BioGRID) [PMID 29509190]; PMVK (BioGRID) [PMID 29509190]; PNISR (BioGRID) [PMID 29509190]; PNKD (BioGRID) [PMID 29509190].
ESR2 interacts with PNN (BioGRID) [PMID 29509190]; PNO1 (BioGRID) [PMID 29509190]; PNPLA6 (BioGRID) [PMID 29509190]; PNPLA8 (BioGRID) [PMID 29509190]; PNRC1 (BIND/BioGRID/HPRD) [PMID 15604093]; PNRC2 (BIND/BioGRID/HPRD) [PMID 15604093]; POGZ (BioGRID) [PMID 29509190]; POLD1 (BioGRID) [PMID 29509190]; POLDIP2 (IntAct/BioGRID) [PMID 25604459, 29509190]; POLDIP3 (BioGRID) [PMID 29509190]; POLR1A (BioGRID) [PMID 29509190]; POLR1B (BioGRID) [PMID 29509190]; POLR1E (IntAct/BioGRID) [PMID 21182203, 29509190]; POLR1G (BioGRID) [PMID 29509190]; POLR2B (BioGRID) [PMID 29509190]; POLR2C (BioGRID) [PMID 29509190]; POLR2E (BioGRID) [PMID 29509190]; POLR2G (BioGRID) [PMID 29509190]; POLR2H (BioGRID) [PMID 29509190]; POLR2K (BioGRID) [PMID 29509190]; POLRMT (BioGRID) [PMID 29509190]; POM121 (IntAct) [PMID 21182203]; POM121C (IntAct) [PMID 21182203]; POP1 (BioGRID) [PMID 29509190]; POP4 (BioGRID) [PMID 29509190].
ESR2 interacts with POP7 (BioGRID) [PMID 29509190]; POTEF (BioGRID) [PMID 29509190]; POTEJ (BioGRID) [PMID 29509190]; POTEKP (BioGRID) [PMID 29509190]; PPARGC1A (BIND/BioGRID/HPRD) [PMID 15604093, 15784253]; PPAT (BioGRID) [PMID 29509190]; PPFIA1 (BioGRID) [PMID 29509190]; PPFIBP1 (BioGRID) [PMID 29509190]; PPHLN1 (BioGRID) [PMID 29509190]; PPIB (BioGRID) [PMID 29509190]; PPIC (BioGRID) [PMID 29509190]; PPIF (BioGRID) [PMID 29509190]; PPIG (BioGRID) [PMID 29509190]; PPIH (BioGRID) [PMID 29509190]; PPIL1 (BioGRID) [PMID 29509190]; PPIL3 (BioGRID) [PMID 29509190]; PPL (BioGRID) [PMID 29509190]; PPP1CA (IntAct/BioGRID) [PMID 25604459, 29509190]; PPP1CB (BioGRID) [PMID 29509190]; PPP1CC (BioGRID) [PMID 29509190]; PPP1R10 (BioGRID) [PMID 29509190]; PPP1R12B (BioGRID) [PMID 29509190]; PPP1R12C (BioGRID) [PMID 29509190]; PPP1R13L (BioGRID) [PMID 29509190]; PPP1R9A (BioGRID) [PMID 29509190].
ESR2 interacts with PPP1R9B (BioGRID) [PMID 29509190]; PPP2CB (BioGRID) [PMID 29509190]; PPP2R1A (BioGRID) [PMID 29509190]; PPP5C (IntAct/BioGRID) [PMID 14764652]; PPP6C (IntAct/BioGRID) [PMID 25604459, 29509190]; PPP6R1 (BioGRID) [PMID 29509190]; PPRC1 (IntAct) [PMID 21182203]; PRAF2 (BioGRID) [PMID 29509190]; PRAG1 (BioGRID) [PMID 29509190]; PRC1 (BioGRID) [PMID 29509190]; PRCC (BioGRID) [PMID 29509190]; PRDM10 (BioGRID) [PMID 29509190]; PRDM15 (BioGRID) [PMID 29509190]; PRDX2 (BioGRID) [PMID 29509190]; PRDX3 (IntAct) [PMID 21182203]; PRDX4 (IntAct) [PMID 21182203]; PRDX6 (BioGRID) [PMID 29509190]; PREB (BioGRID) [PMID 29509190]; PREPL (IntAct) [PMID 21182203, 25604459]; PREX1 (BioGRID) [PMID 29509190]; PRH1 (BioGRID) [PMID 29509190]; PRH2 (BioGRID) [PMID 29509190]; PRKAR2A (BioGRID) [PMID 29509190]; PRKCI (BioGRID) [PMID 29509190]; PRKCSH (IntAct) [PMID 25604459].
ESR2 interacts with PRKDC (IntAct) [PMID 21182203]; PRKRA (IntAct) [PMID 21182203]; PRMT1 (BioGRID) [PMID 29509190]; PRMT2 (BIND/IntAct/HPRD) [PMID 12039952]; PRMT5 (IntAct/BioGRID) [PMID 21951318, 25604459, 29509190]; PRNP (BioGRID) [PMID 29509190]; PRORP (BioGRID) [PMID 29509190]; PROSER2 (IntAct) [PMID 21182203]; PRP4K (BioGRID) [PMID 29509190]; PRPF31 (IntAct/BioGRID) [PMID 21182203, 29509190]; PRPF38A (BioGRID) [PMID 29509190]; PRPF4 (BioGRID) [PMID 29509190]; PRPF40A (BioGRID) [PMID 29509190]; PRPH (IntAct) [PMID 21182203]; PRR11 (BioGRID) [PMID 29509190]; PRR12 (BioGRID) [PMID 29509190]; PRRC2C (IntAct) [PMID 21182203]; PRSS50 (IntAct/BioGRID) [PMID 25640309]; PRSS8 (BioGRID) [PMID 29509190]; PRTN3 (BioGRID) [PMID 29509190]; PSIP1 (BioGRID) [PMID 29509190]; PSMA2 (BioGRID) [PMID 29509190]; PSMA3 (BioGRID) [PMID 29509190]; PSMA5 (BioGRID) [PMID 29509190]; PSMA6 (BioGRID) [PMID 29509190].
ESR2 interacts with PSMA7 (BioGRID) [PMID 29509190]; PSMB4 (BioGRID) [PMID 29509190]; PSMB6 (IntAct/BioGRID) [PMID 25604459, 29509190]; PSMC1 (IntAct) [PMID 25604459]; PSMC2 (IntAct/BioGRID) [PMID 25604459, 29509190]; PSMC3 (BioGRID) [PMID 29509190]; PSMC3IP (HPRD) [PMID 11739747]; PSMC4 (IntAct) [PMID 25604459]; PSMC5 (BIND/IntAct/BioGRID) [PMID 15604093, 25604459, 29509190]; PSMC6 (IntAct/BioGRID) [PMID 25604459, 29509190]; PSMD1 (IntAct/BioGRID) [PMID 21182203, 25604459, 29509190]; PSMD11 (IntAct/BioGRID) [PMID 25604459, 29509190]; PSMD12 (IntAct) [PMID 21182203]; PSMD13 (IntAct/BioGRID) [PMID 25604459, 29509190]; PSMD2 (IntAct/BioGRID) [PMID 25604459, 29509190]; PSMD3 (BioGRID) [PMID 29509190]; PSMD4 (IntAct/BioGRID) [PMID 25604459, 29509190]; PSMD5 (BioGRID) [PMID 29509190]; PSMD6 (BioGRID) [PMID 29509190]; PSPC1 (BioGRID) [PMID 29509190]; PTBP3 (BioGRID) [PMID 29509190]; PTCD1 (BioGRID) [PMID 29509190]; PTCD3 (IntAct/BioGRID) [PMID 21182203, 25604459, 29509190]; PTDSS1 (BioGRID) [PMID 29509190]; PTGDS (BioGRID) [PMID 29509190].
ESR2 interacts with PTGES2 (BioGRID) [PMID 29509190]; PTK2 (BioGRID) [PMID 29509190]; PTPN1 (BioGRID) [PMID 29509190]; PTPN13 (BioGRID) [PMID 29509190]; PTPN23 (IntAct) [PMID 21182203]; PTPRF (BioGRID) [PMID 29509190]; PTPRK (BioGRID) [PMID 29509190]; PTRH2 (BioGRID) [PMID 29509190]; PUM2 (BioGRID) [PMID 29509190]; PUM3 (BioGRID) [PMID 29509190]; PURA (IntAct) [PMID 21182203]; PURB (IntAct/BioGRID) [PMID 21182203, 29509190]; PUSL1 (BioGRID) [PMID 29509190]; PWP1 (IntAct/BioGRID) [PMID 21182203, 29509190]; PWP2 (BioGRID) [PMID 29509190]; PXDN (BioGRID) [PMID 29509190]; PXMP2 (BioGRID) [PMID 29509190]; PXMP4 (BioGRID) [PMID 29509190]; PXN (BioGRID) [PMID 29509190]; PYCARD (BioGRID) [PMID 36223738]; PYCR2 (BioGRID) [PMID 29509190]; QKI (BioGRID) [PMID 29509190]; QPCTL (BioGRID) [PMID 29509190]; QRICH1 (BioGRID) [PMID 29509190]; QSER1 (BioGRID) [PMID 29509190].
ESR2 interacts with RAB10 (BioGRID) [PMID 29509190]; RAB11B (BioGRID) [PMID 29509190]; RAB11FIP1 (BioGRID) [PMID 29509190]; RAB18 (BioGRID) [PMID 29509190]; RAB1A (BioGRID) [PMID 29509190]; RAB1B (BioGRID) [PMID 29509190]; RAB25 (BioGRID) [PMID 29509190]; RAB27B (BioGRID) [PMID 29509190]; RAB35 (BioGRID) [PMID 29509190]; RAB5C (BioGRID) [PMID 29509190]; RABL3 (BioGRID) [PMID 29509190]; RAC1 (BioGRID) [PMID 29509190]; RACK1 (IntAct) [PMID 21182203]; RAD21 (BioGRID) [PMID 29509190]; RAD23B (BioGRID) [PMID 29509190]; RAD50 (BioGRID) [PMID 29509190]; RAD54L2 (BioGRID) [PMID 29509190]; RAE1 (BioGRID) [PMID 29509190]; RAI1 (BioGRID) [PMID 29509190]; RAI14 (BioGRID) [PMID 29509190]; RALA (BioGRID) [PMID 29509190]; RALGAPA2 (BioGRID) [PMID 29509190]; RALGAPB (BioGRID) [PMID 29509190]; RALY (IntAct/BioGRID) [PMID 21182203, 29509190]; RAN (IntAct/BioGRID) [PMID 21951318, 29509190].